GO term: deoxyribonuclease II activity
Species: Caenorhabditis elegans
Database: Gene Ontology annotations
Description: Catalysis of the endonucleolytic cleavage of DNA to nucleoside 3'-phosphates and 3'-phosphooligonucleotide end-products.
Identifier: GO:0004531
Parent terms: is a DNA endonuclease activity, producing 3'-phosphomonoesters
Aspect: molecular function
Evidence codes: IBA biological aspect of ancestor; IEA electronic annotation; IMP mutant phenotype

Genes annotated directly (3):
- crn-6 (Cell death-related nuclease 6): enables, IMP PMID:19809494; IEA; IBA
- crn-7 (Cell-death-related nuclease 7): enables, IMP (occurs in hermaphrodite gonad) PMID:26251453; IEA; IBA
- nuc-1 (Deoxyribonuclease-2): enables, IMP PMID:10903446; IMP PMID:19809494; IMP PMID:26182365; IMP (occurs in hermaphrodite gonad; occurs in intestine) PMID:26251453; 2 more
